PMC2263127-pone.0001816.s002.xls-Terms With Genes E2F3 Up Bild-Title
Homo sapiens, Enrichr library Rummagene signatures

Study: PMC2263127
Set type: gene sets mined from supplementary tables of open-access papers
Resource: https://rummagene.com/

Labelled up (1846):
PLXND1, GGA2, ARID5B, CDC34, MTCP1, TEAD4, SPAST, PTGR3, DEK, ESRP2, EXT1, BRI3BP, ATE1, CEP97, TAS2R19, VLDLR, DIP2C, GCA, RASEF, EMB, RNF157, EPB41L3, GRHL1, TRIM49B, ABCA3,
NELFE, LILRA6, MSRB1, BCL2, SNAP29, TMEM64, ZC3H18, EFS, SET, CYP26A1, QTRT2, SS18, FAM53A, GPR137B, PLEK2, G3BP2, CSNK2A1, TOP3A, MRPL17, SIPA1L2, ZNF18, SH3RF1, NME7, NASP, BCORL1,
NIBAN1, HIC2, RAB27A, NIN, MLEC, ADCK2, H4C16, H4C2, KLK1, PPP1R7, RPS20, TP53INP2, PXMP4, ZNF367, NFATC3, CCNE1, DDX52, CRACD, PER2, ADGRB2, CHTF8, PIK3CB, MSX2, PRKD1, ACTR10,
KLF13, ICMT, DIRAS1, MSX1, CPOX, CKAP2, ATP9A, PDE8A, RBBP7, PFKFB3, NAPEPLD, LMOD3, AFDN, ZNF703, NEO1, N4BP3, FEN1, TOR1AIP1, AGPS, DVL3, GP1BB, ZNF618, EIF4ENIF1, ANP32E, UBL4A,
EHMT2, SLC30A4, ABHD3, MAPT, BROX, TCEAL5, HENMT1, GATA2, RAB40A, LRP11, HSP90AA1, PCSK6, KIAA0930, RAB40AL, FBXO41, TWIST1, KCNS3, NR2F1, RIPPLY3, DHX40, POLR2J2, CDCA4, PIM2, NBL1, LNX2,
KIF21A, RIOX1, MBNL1, HNRNPD, GRK6, HS6ST1, ZNF496, CENPC, RCOR3, EPB41L4B, PHF12, POSTN, DNMT1, SYNCRIP, RHOBTB2, SULT4A1, ABCB10, PHF13, AKR1E2, CTHRC1, JUND, AKR1C2, ST7L, CUX1, KLHDC3,
FLOT2, SIAH1, RARS2, RGS10, TAF13, EGR1, AKR7A2, TBC1D16, AGAP2, IRF1, BCKDK, GID8, BLMH, IFI30, SLC6A8, MTX1, NMI, THAP4, VKORC1L1, DDRGK1, GPR176, FAHD2B, TTF1, EPB41, CYP19A1,
TMEFF1, MAPK9, ZNF667, MTARC2, KIT, AS3MT, SLC25A10, RRM2, NFIL3, DSTYK, HIPK1, BFSP1, HNRNPH3, HRK, ATP5F1D, ARHGEF26, AKAP7, CEP85, KCNK13, DNAJB9, HES1, PTMA, RCAN1, VOPP1, TBC1D2B,
TIAM1, FAM241B, SELENOK, FAIM, FLVCR1, AGO1, CABLES2, GPR160, PAMR1, SLK, ARHGAP11A, TAF4, UGT8, INSIG2, SELENOT, SLTM, DPYSL2, KCNIP3, C2CD5, CEP162, ZNF292, SRSF12, RNASEH2A, INHBB, FBXO34,
RAB12, PDZK1IP1, CHST12, FBXO33, HBA2, SNRK, DNAJC6, GBP3, LIN9, PIP5K1C, DPPA4, KDSR, SLC16A7, HACE1, ASS1, MAPRE1, CHCHD3, MARF1, SNCA, ALDH5A1, PLPP3, HNF1A, H2AC18, EGLN1, GLT8D1,
TSPAN13, LRRC1, CHPT1, SLC27A2, CAPZA1, LSM8, RUFY1, POLR2J, MFGE8, DDX55, COIL, PDXP, PRR12, RUNDC1, FCN1, NKIRAS1, SFMBT1, THYN1, HTR7, CAMK2N1, DSCC1, BAG5, H2AC19, PIP4K2C, SH3GL1,
RERE, GABARAPL3, CACNA1D, ABLIM2, RUNX2, MESP1, WDR5, TRIM37, PTGER2, CABP7, ESYT3, KCNJ5, ATP11A, ICA1, MAZ, PHF2, EDIL3, PAWR, OXCT1, TBC1D12, POU4F1, CXXC1, COG8, DNAJC9, LRRN1,
UPF3A, UFL1, UBALD1, GRK4, PATE1, EZR, GOLM1, SAMD11, NAGPA, RHPN2P1, CACNB3, TIFA, ANP32A, MSRB3, FSD1, TERF2, NQO2, RRAGD, AP1S2, RPA1, SMARCD2, LIG1, INPP5F, IL17RB, CSDE1,
PLAG1, CUTA, MAN2C1, CD79B, RAVER2, KEAP1, TENT4A, SMG7, LRP8, SPTBN2, EXO5, SLC4A11, STK35, TP53I11, TAF4B, MYLK, VRK3, INTS11, HABP4, HNRNPU, ATF6, DENND1C, PGAP1, PARD6G, ARNT,
TYMS, TMEM60, EN1, DPYSL3, H4C1, TBL1X, MARVELD2, TPRA1, NAP1L4, ZNF384, RPP25, MGAT4A, MAP3K5, UBQLN4, NSD3, STIM2, F11R, KLHL24, SMARCA2, PLEKHA1, DENND3, CDK4, TMEM50B, MTSS1, GFPT2,
KCNT1, ERG28, APAF1, NARF, TSEN54, KCTD6, GLP1R, TTC7A, TRIM24, UBALD2, CHD1L, BEND7, PGAP4, LMNB1, UCK1, INPP5A, BACE1, FEM1A, ZBTB8A, DKK3, DERPC, LILRB1, PAG1, PCNA, ETV5,
NLRC5, RNF103, TPM1, APLP1, MARK1, CHEK2, SFI1, GAL, MSANTD3, GLUD2, CNOT6, CYP2R1, SENP5, OSBPL6, STX11, JMY, DDR2, PPIC, TRIM3, APOL6, STIL, HMGB3, GCNT4, BRF1, SERF1A,
AKR1C3, VPS26B, LYSMD2, H2BC13, RANBP1, SNRNP25, SDC3, USP49, FGFR3, RDX, TUBGCP3, MTUS1, POPDC3, BTG3, MICB, CITED1, TAS2R36, VPS41, B3GNT6, RFX2, CALHM2, SLC35D2, NAPA, CREBL2, EHD2,
EPHB4, NAPB, DALRD3, NMT2, MPHOSPH9, LILRA3, GTF3C6, FAM184A, ARNT2, CEP135, YWHAH, TCEA2, PCOLCE2, ANKRD10, ATP6V0E2, SORT1, IRX5, CACNA1C, RIC1, ZNF580, TIMM21, PDLIM3, SYNM, THEM6, CEBPA,
NETO2, ADRA2C, ZFP90, MADD, IER3IP1, CITED2, ARFGAP3, ALDH18A1, DCAF4L1, ENO2, MICOS10-NBL1, LILRA1, PPM1G, IL17D, ARL6IP4, PHTF2, WRAP73, SLC66A2, CD7, MYCL, HCN2, TCF4, CDC14C, PPP2R3B, CPAP,
DTL, PTPN18, SPEN, SATB1, EVA1C, SIGIRR, KPNA1, RTF1, SMCHD1, GET1, CNOT3, CYP46A1, HOXD10, BDH2, MCM9, NRTN, FAM8A1, ATP2B2, FGF20, JADE1, HOXA7, KCNF1, TOPBP1, ATRNL1, NIPA1,
FAM43B, MAP4, GORASP1, PCMT1, RUNDC3B, ID2, C1GALT1, RCAN3, NECAB2, CADM1, TPM2, TRIM64B, DCAF6, DUT, PPP2R5D, CBFA2T3, IL20RA, LPCAT4, CDKN2A, CBX6, COQ6, TFDP2, PDCL, TMEM17, THAP11,
EGR2, PDGFA, GDI1, NR4A3, BASP1, EXOSC1, BBS2, GABPB2, MCUR1, ZDHHC12, LRRK1, RBPJ, DYNC2I2, FBXO42, MICA, POLR2J3, CDC14A, RAB6C, LIFR, SF1, IFT122, TRIM8, EFCAB11, POU3F2, BOC,
CDC14B, EHBP1L1, LSM11, PINK1, PYGO1, ARL6, PTTG1, SPATS2, FAM78A, ST3GAL6, NPR2, SMARCD3, KCNG1, H4C14, PTTG3P, ZCCHC2, PAPPA, SAP30, IGFBP5, ANP32CP, KCNQ4, CLDN23, STAMBPL1, DPYS, ATXN1,
COL13A1, PRC1, PACS1, BCOR, SCN1B, CFAP44, BRCC3, SETDB2, MAPK7, TRIOBP, CAPNS2, CD164, AQP2, SPSB1, SNN, H4C13, MEX3B, RAB31, SORBS1, MIS18A, HTATSF1, CCDC27, TMEM47, CHMP4B, LPIN2,
RBM17, NUP155, RGS19, WRNIP1, KIF3B, NOL4L, FMR1, USE1, RDH10, CAMKK2, WNT9A, CHAF1A, SENP3, MRPL37, RASGRP1, CASD1, COPRS, PIGT, RNF187, GMNN, PPP2R2C, CHMP4BP1, HK2, HIP1, HTRA2,
CHDH, ATL1, TTLL7, PDE4DIP, CALHM6, DUSP1, EXTL2, RPL5, RBM10, DNAJC14, TPGS2, ASIC1, PDZRN3, LRFN3, MEGF9, KCNK12, INSR, SLC35G2, SNX25, WNK2, CHCHD4, SETSIP, PRKAA2, TRIM49, UBE2D3,
RHOQ, BIVM, SLC25A39, FGFRL1, INTS15, KLF10, GTF2F1, MARCKSL1, PHF10, MYB, FLYWCH1, MESD, YY1, SPATA33, B4GALT6, TASOR, TSHZ3, RHOBTB3, PDIA2, IL22RA1, ANKRD13C, FERD3L, VNN1, SPCS3, GSE1,
SEMA4D, EMC8, MYL9, COCH, SYNC, STXBP2, ELOVL7, TRO, SCCPDH, ERI3, RAD54L, BMPR1A, FBXO25, PRDM2, FAM120B, PTGES2, TLE2, IL1R1, PCNT, MFAP3L, PEG10, GNA12, DPY19L1, PRKCI, UBAC1,
YPEL3, RPUSD3, LZTS1, MIB2, TAF6, RABL6, IFT52, MND1, CBFB, MMGT1, BLVRA, GRK5, CHKA, S100A7P3, TMEM44, P4HTM, RCC2, ZNF275, TLE4, ALPG, SSBP3, TAF12, CNOT6L, MRE11, CHST2,
MMP15, GLTP, GPR27, GPR161, EBF3, PRH1, FOXO1, MTURN, PCSK1N, FLCN, UHRF1, GAB2, STRBP, ZNRF1, IGFBP4, DOCK8, FOXQ1, MBOAT2, INA, ULK2, ACOT4, SMCO4, FLT4, DCLRE1B, LCMT2,
FAM81A, USP48, KIAA0232, UBE2S, MARVELD1, CRY1, SIX5, BMP2, SETD3, MAD1L1, DBF4, ABHD12, SH3BP2, TAS2R20, ANKRD16, TUBG1, CCPG1, ITGB3BP, CCP110, ATP6V0E1, MPPE1, PAX6, TRAPPC10, FRAT2, RNPS1,
XYLB, B4GALT7, ENTREP1, PXYLP1, CYB5R3, USP7, HPGD, H4C6, FBXL20, RAC3, RFC4, CDKN1C, RAPGEF5, USP28, TBC1D20, PITHD1, GATA4, ACOT2, DYM, HOXA10, MYCLP1, FAHD2A, CHST1, CEP76, FRAT1,
CGAS, EFCAB14, PAF1, GLUD1, PRKCD, PRB4, GNAS, ROR1, DGCR6, CENPB, MAML1, NSG1, DUSP2, GTSE1, ZNRF2, ATP10A, TMEM200A, PHF3, PSMD1, LMO2, ZNF263, AOPEP, ARAP2, DNAJC3, L3MBTL3,
ATAD2, EIF4E3, F8A3, RAB6A, BAMBI, EVC2, ATN1, KBTBD11, ANKMY1, TLE5, S100A7A, CAMK1, CEP43, SMAD6, SLC16A6, PLXNC1, ABCB6, HECTD2, RANBP9, TMEM65, VAMP1, ZDHHC14, NPTX1, GRIN2C, PPIB,
TOR1B, TCEA1, SOX12, ZNF569, MNX1, BAHD1, STXBP5, MUC6, SLC7A6, KCTD15, LHX9, CDIP1, PSMD10, FOXP1, POGLUT2, PSIP1, FAM171A1, PIP4P1, CDK5R2, NUCB2, AGAP1, SH3BGR, KLHL21, ADGRG2, H4C3,
SLC28A1, PHIP, LSM14A, ISOC1, VAPA, EML4, FAABTP, NUP50, WNT5A, NTAN1, NDUFB11, SLC17A1, PPP1R26, ZHX1, H4C12, SLC35F2, SNX9, RAB40C, SLC6A15, ARHGDIA, RUNX3, HTATIP2, DONSON, LRRC34, HRAS,
GATAD2A, KLHL42, RAB11FIP3, ARHGEF12, ICA1L, BPNT2, FAM50A, CFAP97, SLC18A2, GOLPH3, MANF, CNOT8, BCL7B, GAB4, RPS10, SLC27A4, TSLIG3B, SGPP1, ACBD5, ARFRP1, ABHD6, CNNM3, CPNE2, BRI3, FOXC2,
IQCE, NCS1, GBE1, FGFR2, FANCA, SOCS3, CDK5R1, ABCA5, UBTF, SELENBP1, ORC3, ZNF503, SKI, CMAS, BBOF1, HELLS, ACTR5, GBP1, MAPK12, PDS5B, TXLNA, TMEM97, TF, OTUD1, TMEM25,
LHFPL6, NSF, LARP6, POFUT4, ARHGAP33, FURIN, CA13, PCM1, NSMF, KLHL15, CCNQ, SBSPON, PHF7, KIAA1958, GPRASP2, HMGN2, CSPG5, ZNF395, FOXN3, GRK3, SHROOM1, RHPN2, B4GALT1, TXNDC11, LBR,
OPN3, CHSY1, UTRN, NECAB3, PPM1L, SPSB2, WAC, KHDRBS3, RPS6KA3, PKN3, RYR1, ID4, USP1, SLC25A12, ATP2B3, VTI1B, DENND11, ATP2B1, SLC6A2, PPP2CA, GRAMD1C, CRTC3, PDPN, NME4, TMEM201,
H2AZ2, ANGPTL6, GSR, PLCL2, ADCY3, STXBP6, PPP2R2B, FZD8, AKR1C4, ZFYVE16, TMCC1, MEPCE, PITPNM1, ANKRD23, SSBP2, ACOT1, QKI, HPS3, RNPEPL1, PAXIP1, MANEA, SERF1B, ARID2, PTGFR, NFIC,
SWI5, ZNF318, TFDP3, MLH1, TARBP1, CCND3, TLE1, FBXW4, FBXL14, UBXN4, JOSD1, ZBTB35, GJC1, NUDT4, CRISPLD1, DCPH1, CDC25A, KCNK1, LILRB2, SAYSD1, EFCAB12, PKMYT1, PGBD5, TRIM64C, ELAVL1,
GPC4, CDKN2C, NGLY1, TOX, MARVELD3, RNF168, POLR3G, TFDP1, RHOT1, CLIP1, TP53TG5, CCDC14, RIPK1, HYAL2, NRIP1, GAREM2, GARIN4, MECP2, HHEX, TAS2R50, AP3M2, FCN2, PPP2R2D, ROR2, HECA,
VEGFC, MXI1, DTNBP1, GFPT1, SCARF2, LRFN4, B3GALNT1, MAN1A2, SLC35G1, PIDD1, SDK1, RECQL4, MSL2, TSHZ1, TESK1, H2AX, JAK2, ANKS6, TAS2R43, ZC3H10, CNPY3, SKP2, E2F7, AKR7A3, TLE3,
ZWINT, TRIM51, PPP1R3D, NSMCE4A, SYNGR3, PGAP6, TAS2R46, RCBTB1, USP12, SDC2, PRKAR2B, SLBP, CBARP, GLIPR2, GNB4, SUZ12, WTAP, CNOT9, CTDSP1, NPTXR, RBP4, ACYP2, EIF2AK2, DOP1B, ZFAND2A,
TMOD2, GAD1, AUTS2, GLRB, SLC66A1, NFATC2IP, NUAK1, FA2H, STK39, MRPL39, FOXP4, CCNF, PDE4A, MRPL40, DGCR6L, SLC22A5, CNKSR2, PURA, INSM1, POFUT1, WHAMM, KIF22, CCNE2, PRB1, NECAB1,
BOK, ENTPD1, PARVB, PTPDC1, SOCS7, ELF2, PACC1, SMTNL1, POMGNT2, MSH6, ATP6V0B, HNRNPAB, GCH1, HOXC6, FGF22, TM7SF3, RASSF5, CBX7, GABARAPL1, ZBTB43, SS18L1, PATZ1, CIZ1, DMC1, FAM234B,
H4C11, TFAP2B, RAB3B, BRWD1, KCNC4, SGO2, RPLP2, TMX1, KLHL10, JADE2, NTRK2, SGK3, HES6, ING1, MATCAP2, CCDC136, MCM5, HOXA3, PLSCR4, PARP1, MAF, TCEAL3, KCTD1, CKB, DAPK1,
HACD3, POLA1, SRC, RAB11FIP4, LILRB5, BLOC1S6, UNC5B, TENT5A, TRIM7, HOXA9, FBXL16, TAF5, RANBP2, FBXO21, SMC6, GID4, HSPA12A, TTLL5, MRM2, SOX11, JPH1, CDKN1B, PIN1, JADE3, PPP6C,
IGF1R, FOXO3, PCSK5, FZD1, GPS2, DIP2A, FOXD1, GHR, SNAPC5, PFKL, TPPP2, GSTM2, PPFIA4, PARP14, TSPAN33, H2AC4, CELF2, SYNGAP1, FAM149B1, SLC10A3, ZIC2, UBE2A, LRRC45, ARFGEF3, ZFAND2B,
LRP4, DOT1L, CASKIN1, MCAM, RGMB, DCAF4, BLTP3A, LRRC8B, FBF1, SNX16, GAB1, UBE2M, CS, NEDD4L, HIPK3, ARPC4, TNRC6C, DENND4C, ST3GAL3, MRPL34, AGA, UST, ARHGAP8, CENPK, MEIS2,
ZCCHC17, ZFP1, CPM, STOX1, SNX8, NPAT, SSX2IP, LRIG1, FAXC, DMXL2, KIFC2, SLC25A4, CDK16, CYP2U1, CDK2AP2, TRIM77, HAUS6, ZBTB10, RASD1, MRAS, RTN3, KYNU, TUBGCP5, EPHX4, ARMCX5-GPRASP2,
PHC3, MCOLN2, SLC25A29, NFIA, CXXC5, ZDHHC2, BRD4, PREP, PRICKLE4, MAST2, PRB2, ZBTB18, NREP, DDAH1, STAC, HIPK2, CAVIN1, H4C15, ATG9A, SLC1A4, GALNT1, RALY, ACTA2, CSNK2A3, ZBTB2,
MBD4, EEF1A2, BACH2, TLN2, ACYP1, PRH2, STK4, ARL16, CXADR, PPM1A, LAMP3, ZDHHC23, APBA2, SRSF8, TBX1, AMOTL1, ZMYND19, H4C9, SIN3A, SMYD4, PTPRA, RFXAP, CD83, MSANTD3-TMEFF1, PHF19,
NAV1, AKR7L, WIPF1, FAM107B, RBP1, MNS1, SAP130, DYRK2, TRIM49C, TRIM43B, TBL1Y, CABYR, WIPI1, PIGF, PXMP2, NHERF1, STOX2, EOGT, AHI1, EMSY, OAZ1, ST6GAL2, PITX1, UBN1, STBD1,
RAB23, SIM2, PLPBP, CEP78, DCK, TIMP2, TNIP2, FAF1, ZNF521, NXPE3, CADPS2, FOSL2, FARP1, PDS5A, CDAN1, PGRMC1, DMGDH, PA2G4, MYH10, CYP51A1, ZNF483, RUNX1T1, TATDN2, RNF166, CHST7,
RBBP4, BARD1, CASC3, EGR4, B4GALNT1, FUT8, BAG6, PTTG2, FCHO2, MAP3K8, RAB26, C8orf44-SGK3, MANEAL, GDF1, KAT2B, HEY2, F8A1, PRSS16, RAB6B, NUP210, LARP1B, CABLES1, ACP1, ZDHHC4, NFIX,
CIT, COMMD3, B3GNT5, ENPP7, TAS2R14, TBC1D4, SFT2D1, CCSAP, SETD7, RTN4R, ASF1B, FAM20C, ZCCHC14, WIZ, FAM117B, BRD7, MIF4GD, WDR62, U2SURP, MCM6, DNAJA1, GREM1, GRB2, TMEM184B, STMN1,
SGSM2, IFT54, ADO, REEP1, CDC45, RTN4RL1, CHRNA7, CMTM1, BCL2L11, WIPI2, MFHAS1, GTF3A, EPHB6, DCAF4L2, PPP1CB, BPNT1, NUDT5, SFR1, SAXO6, RNF4, TP53BP2, PRKACA, MCM7, CDK19, OR1C1,
BAZ1B, MYBL1, UBXN6, HNRNPUL2, DDHD2, RAB5IF, MID2, TAFA5, STRN4, ADIPOR2, KANK2, CAMK2B, LILRA2, OSBPL1A, CDC6, CAMSAP3, FBXO31, TRIM49D2, PRRG4, RAB9B, GPD2, ATMIN, BAG1, LEF1, N4BP2L1,
FGFR1, DESI2, SMIM11, PASK, F8A2, CNNM2, FOXA1, TAS2R30, CPT1A, TRIM43, MTCH1, TAF5L, TMEM38B, MPPED1, COP1, PPFIBP2, ADCY1, ZNF471, ZNF672, NFIB, CALM3, EDEM2, SLC45A3, CENPM, ACAP3,
COPZ2, YEATS2, ADCY9, H4C5, CC2D1A, MAP2K4, TAP1, RGMA, DCTPP1, NR4A2, ELMOD2, TSPAN5, FBLN5, POLE, DTX3L, SPATA16, CENPV, PLD5, PGBD1, ANKRD9, TCF7L1, RETREG2, LRR1, RHEBL1, SEPHS1,
TFR2, POLE2, MRPS2, SHANK3, PARN, TAS2R45, PRKCA, YBEY, KLHL23, KAT6A, KIF1C, YLPM1, BACH1, ADAMTSL3, CHAMP1, PRB3, JAZF1, AKT1, SMC4, RAG1, MCM3, DYRK1A, CSGALNACT2, ABCG2, ACVR1B,
H4C4, STXBP1, HSP90AA4P, FBXO9, BIN1, IQGAP3, TYRO3, ZNF664, PALM2AKAP2, ABCD3, EVL, BTAF1, NEFL, TLCD3A, CNPPD1, MIS18BP1, NIBAN3, RASD2, GPT2, TTL, PLEKHH2, POLH, SLC2A13, RAI2, ZNF32,
CDC42SE2, SLC25A47, MACROD1, LDLRAP1, INPP1, MCOLN3, LIMS2, PBX3, RAB40B, DHX30, ALPP, ISM1, KIAA1549L, CHD7, ACOT7, SLF1, AKR1C1, HDGFL3, CHRFAM7A, UTP4, PITPNC1, PCGF5, WNT7B, DNAJB12, CEBPZ,
RAB6D, MCM8, RASSF7, ZFAND4, STYX, USP13, CALM1, TRIM49D1, ST6GALNAC2, MBOAT1, REEP5, BRD3, SLC37A1, TRIM64, UNG, SAMD1, SORBS3, SMARCE1, MYO1D, POPDC1, PSMG2, GKAP1, SAC3D1, PRKD3, PRKAR2A,
NUSAP1, UAP1L1, RPS11, PHF23, FBXO45, EPB41L1, NPDC1, HGSNAT, CCDC8, PRPF4, ADGRL1, MBP, ZNF185, RFWD3, DEGS1, STAU2, STAU1, CASP7, NACC2, TULP4, PKD2, DVL2, RAP2A, PAQR9, HEY1,
H4C8, DNAJC21, MAP3K2, PFN2, CENPI, ALKBH7, TPPP, SCN8A, ZKSCAN7, FAM20B, ADM, ANP32B, TGM4, HNRNPA2B1, WNK1, RALGPS2, APCDD1, NSMAF, SLC8A1, TM6SF1, HBA1, ELF4, EML1, PGBD2, HOXA5,
GORASP2, TCFL5, PIAS4, CDT1, ALMS1, ZFP91, WDTC1, RFTN1, SOCS2, PFKP, RBM14-RBM4, ST7, NCKIPSD, SNAP47, ATP5MK, MRPS26, TFAP2C, FTO, SMAD9, UPF1, KBTBD2, ZNF711, NOP56, CPT1B, ISCA1,
ZNF852, ZDHHC13, TBC1D10B, PYGO2, SF3A2, HNRNPA0, TACC1, TP53, TRHDE, ZC3HAV1, POLG, ATP11C, CDK11A, ZNF296, NR2C2AP, LILRA4, EZH2, TPCN1, AJAP1, B3GNT7, NCOA1, CENPN, CDCA7L, RBM38, DNAJC1,
FOXF2, DNAJA4, FBRS, RBM14, AGPAT3, TEX35, NPTX2, ARHGAP22, SIRPA, TAC4, WDR76, KISS1R, FHL1, NUP214, DDC, NKD1, ANKH, PSMB9, TSPAN3, MCM4, CIBAR1, TACC2, H2AC8, TRIM51G, SELENOS,
ZWILCH, LPGAT1, GBP2, SLC27A3, TRMT5, SNX10, ESX1, PTN, NFKBIB, MAN1C1, CHUK, SOWAHA, DENND2B, ACVR2B, LAMA2, ASF1A, HNRNPF, CDK11B, GPRC5C, MIDEAS, ALPI, ARRDC2, METRN, TAS2R31, AKR1B1,
S100A7, GNAL, LRRC8D, FAM89A, RBL1, CERK, KLF9, TPR, TAS2R33, TINCR, PPP2R5A, RGS11, AGTPBP1, UHRF2, CHRDL2, POPDC2, SLC16A1, PRKACB, LRP12, OVOL2, FGF9
